Set: GOBP_COLLAGEN_ACTIVATED_TYROSINE_KINASE_RECEPTOR_SIGNALING_PATHWAY
Species: Homo sapiens
Database: MSigDB 2026.2.Hs, GO biological process
Description: collagen-activated tyrosine kinase receptor signaling pathway
Exact source: GO:0038063

Members (6):
COL4A6, COL4A2, UBASH3B, DDR1, DDR2, GP6
